Cell type: Trophoblast stem cell, Embryo
Species: Homo sapiens
Database: CellMarker 2.0
Papers: Blastocyst-like structures generated from human pluripotent stem cells. Nature 2021 (PMID 33731924)
Tissue: Embryo
Condition: normal

Marker genes (2):
- CDH1 (cadherin 1): experiment (PMID 33731924)
- GATA3 (GATA binding protein 3): experiment (PMID 33731924)
